Organism: Homo sapiens
Source: Harmonizome dataset Pathway Commons Protein-Protein Interactions
Set type: interacting protein
Association: protein-protein associations from low-throughput or high-throughput protein-protein interaction data
Measurement: association by data aggregation

Genes (464):
ABCA1, ABCA9, ABCB1, ABCE1, ABRA, ACACA, ACACB, ACLY, ACSL5, ACTA1, ACTC1, ACTG1, ACTR1B, ADAMTS20, ADNP, AFG3L2, AGK, AGPAT1, AHNAK, AHNAK2, AIFM1, AIFM2, AJAP1, ALDH8A1, ALPK3,
ANLN, AP1G2, AP2M1, AP3B1, AP4B1, ARFGAP1, ARG1, ARID4B, ARID5B, ATM, ATP2A2, ATP5F1A, ATP5F1C, ATP5PO, ATP6V1D, BAHCC1, BICRA, BPTF, BRD10, BRWD1, BUB1, C4A, CACNA1G, CALCOCO2, CALD1,
CALML5, CAMK2G, CAVIN3, CBFB, CCM2L, CCT3, CCT5, CDC26, CDC42EP1, CDK2, CDK5RAP2, CDV3, CENPV, CEP170, CEP55, CFAP91, CFL1, CHAF1B, CKAP4, CKAP5, CLEC11A, CLSTN1, CNOT11, CNOT4, CNP,
CNTN5, COPE, COPG2, COQ8A, COX6C, CPSF2, CROCC, CSF1, CSMD2, CTBP1, CTR9, CYBA, CYFIP1, CYFIP2, CYP2U1, DACT1, DDB1, DDX24, DDX3X, DDX47, DDX5, DDX51, DENND3, DENND6B, DHX16,
DHX58, DIAPH1, DIP2B, DIRAS2, DIS3, DNAH8, DNAJA1, DNAJB12, DPM1, DPM3, DUSP15, DYNC1LI1, DYNLRB1, EEF1G, EEF2, EFTUD2, EHHADH, EIF3L, ELFN1, EP400, EPC1, ERBIN, ERP44, ETS1, ETV3,
ETV6, EXOSC1, EXOSC10, FAF2, FAM117B, FANCM, FARSA, FASTKD1, FBXO6, FERMT3, FLNA, FN1, FOSL2, FOXC2, FRMD6, FRMPD4, FZD10, FZR1, GABRR1, GEMIN5, GFPT1, GPR158, GSK3B, GTF2I, GTF3C4,
H1-1, H2AC19, H2AC4, H2AZ1, H2BC14, H2BC3, H3-3A, HACD3, HADHB, HCFC2, HELLS, HIRA, HK1, HNRNPC, HNRNPH3, HNRNPR, HOXA10, HOXB5, HSD17B4, HSPB1, IGF2BP2, IGHA1, IGKC, IL16, IL1B,
IMMT, INSM1, IPO5, IQGAP3, ITGAL, JUN, KALRN, KANK2, KARS1, KCNG3, KHSRP, KIAA0319, KIF12, KIF20B, KIF2A, KLF10, KMT2A, KPNB1, LAS1L, LBR, LBX2, LCN12, LDHA, LDHAL6A, LDHB,
LGALS1, LGALS7B, LIMS1, LOX, LRP1B, LRRC47, LRRK2, LUZP1, MAGEB10, MAGED2, MAGI1, MAP1A, MAP3K1, MAP3K5, MAP3K7, MAP7D1, MAST4, MATN4, MAX, MCF2L2, MCM3, MCM4, MCTP2, MED12L, MFHAS1,
MIB1, MIDEAS, MMS19, MOGS, MRGBP, MRPL14, MRTFA, MSH2, MSH5, MTHFD2, MTRF1, MUC3A, MUC5AC, MYC, MYL1, MYL6, MYO18A, MYO1B, MYO1C, MYO1D, NAIP, NAT1, NAV3, NCLN, NCOR1,
NCOR2, NDUFB4, NFIL3, NPC1L1, NPR1, NPTX2, NRDC, NRF1, NTPCR, NUCLEOLIN, NUP107, NUP133, NUP160, NUP98, OBSCN, OPHN1, OTUD4, PADI2, PALD1, PCBP2, PCNA, PDHA2, PDLIM4, PDS5B, PFDN2,
PFKP, PGD, PGM3, PHB1, PHF20, PHF6, PITX2, PKM, PLA2G4A, PLEKHH1, PLOD2, PML, POLD1, POLG, POLR3A, POP4, PPA2, PPIP5K2, PPP2R3B, PREX2, PRG4, PRKAR1B, PRPF6, PRR11, PRRC2A,
PSMA3, PSMC1, PSMC6, PSMD2, PSMD5, PSMD6, PTBP1, PTCD3, PTGS2, PYCR1, PYGB, QPCTL, RAB11FIP5, RACK1, RAD50, RAG1, RALGAPA1, RBFA, RBFOX2, RBM10, RBM39, RFX7, RIMS2, RO60, RPL10A,
RPL11, RPL12, RPL13, RPL14, RPL19, RPL23, RPL23A, RPL24, RPL26L1, RPL3, RPLP0, RPP30, RPRD2, RPS11, RPS14, RPS15A, RPS16, RPS19, RPS2, RPS20, RPS21, RPS23, RPS27, RPS27L, RPS3,
RPS3A, RPS4Y1, RPS5, RPS7, RPS8, RRM1, RRP1B, RUNX1, RUNX2, SACS, SAMD9L, SAMHD1, SBNO2, SDF4, SDHA, SEC11C, SENP3, SERPINH1, SETX, SF3B2, SF3B3, SFXN1, SGO2, SH3RF1, SHANK2,
SHE, SIPA1L3, SLC25A1, SLC25A10, SLC25A11, SLC25A22, SLC25A4, SLC25A5, SLC25A6, SLFN5, SMAP1, SMARCA5, SMC6, SMTN, SMYD4, SNRPD2, SNRPF, SNX19, SPATA31H1, SPTLC1, SQOR, SSR4, ST6GALNAC6, STAT1, SUCLG1,
SUCLG2, SUMO2, SYNE1, TAF2, TBL2, TDG, TENM2, TEX2, THOC1, TMEM131L, TMPRSS11A, TNFRSF18, TNPO1, TNR, TNS2, TOR1AIP1, TP53, TPH1, TPP1, TRABD2A, TRAK1, TRAP1, TRPM1, TRRAP, TUBA1A,
TUBA4A, TUBB3, TUBB6, TUBG1, TUFM, TXN, UBA1, UBA52, UBC, UBE3A, UBE3C, UBTF, UQCRFS1, USP10, USP36, USP48, VPS4A, WASF1, WASF2, WDFY3, WDR5, WIPF1, XKRX, XYLT1, YAF2,
YME1L1, YWHAE, ZBTB18, ZBTB40, ZC3H18, ZC3H7B, ZFHX3, ZNF106, ZNF354B, ZNF541, ZNF586, ZNF703, ZNF740, ZZEF1

Gene set: NOMO2
NODAL modulator 2. This gene encodes a protein originally thought to be related to the collagenase gene family. This gene is one of three highly similar genes in a region of duplication located on the p arm of chromosome 16. These three genes encode closely related proteins that may have the same function. The protein encoded by one of these genes has been identified as part of a protein complex that participates in the Nodal signaling pathway during vertebrate development. Mutations in ABCC6, which is located nearby, rather than mutations in this gene are associated with pseudoxanthoma elasticum (PXE). Two transcripts encoding different isoforms have been described. [provided by RefSeq, Jul 2008] (NCBI Entrez Gene Database, 283820)
Link: http://www.ncbi.nlm.nih.gov/gene/283820
